# [3H]AMPA

Organism: Homo sapiens
Source: DGIdb

Targets (5):
- GRIA4 (glutamate ionotropic receptor AMPA type subunit 4): agonist; GuideToPharmacology
- EHMT2 (euchromatic histone lysine methyltransferase 2): DTC
- GRIA2 (glutamate ionotropic receptor AMPA type subunit 2): agonist; GuideToPharmacology
- GRIA1 (glutamate ionotropic receptor AMPA type subunit 1): agonist; GuideToPharmacology
- GRIA3 (glutamate ionotropic receptor AMPA type subunit 3): agonist; GuideToPharmacology
